Organism: Homo sapiens
Source: Enrichr library DepMap WG CRISPR Screens Broad CellLines 2019
Set type: genes whose CRISPR knockout reduces the fitness of a cancer cell line
Resource: https://depmap.org/

Genes (417):
ADAM11, ANKRD11, SLC22A25, TAF1A, YTHDF2, OR4A47, FDX1, C19orf25, IRS2, WDR83, SCNM1, COG7, FOXA2, CYLD, ALG8, VPS72, TMEM167A, LRRC10B, VPS4A, BTF3, CD5, DHFR2, TUBD1, ANKRD17, VPS45,
NGDN, NFKB2, ARID3A, MCRS1, VPS37C, USP17L5, JTB, RBM33, COG5, H3C11, DPY30, TAF13, SMAGP, PFAS, STAMBP, ADAR, ALG6, SNX32, PNRC2, CTU1, CCNC, ARHGEF7, GRK2, BOLA2, ELP4,
UBE2G2, SLBP, VPS16, ANKS6, CEP97, SEPHS1, SLC11A2, NPIPA5, H1-4, TVP23C, KPNA6, MIIP, AP3B1, TWF1, ALG12, USP18, JUNB, DDN, TAF3, RCOR2, EFR3A, ARID1A, FDFT1, CST6, NMNAT1,
NACA2, DERL2, KCNK4, PRUNE1, LSM10, ZNF511, PPP2R2A, TAF12, TSLIG1, PAGR1, OGFOD1, NBPF15, PAICS, EHBP1L1, ASPM, TEAD3, TADA2B, LCMT1, SHLD1, KIF15, SNAI2, ACTR5, ITGA3, FASN, GPHRA,
DPM3, TNPO1, NPM3, CENPL, PI4KB, DCPS, EGFR, STN1, CDH5, DNAJB1, NPC1, FADD, NPAS4, CA7, EPC2, UBIAD1, FDX2, IST1, QRICH1, CEPT1, KRTCAP2, H3C1, POMP, XPOT, TBL1XR1,
DOLPP1, MTMR3, TP63, ABCB10, INTS12, RBM7, RFPL4A, SETD5, RAB1B, BBLN, MSL1, ZNF506, HNRNPA2B1, CSDE1, CHMP1B, PDS5A, TMED10, YWHAE, TMCO6, UCHL5, MOGS, KRTAP5-9, OSBP, P2RY6, PTPN1,
FOXL2, COIL, MRPL51, HAPLN2, PALB2, BRMS1, CLK2, CIT, SPRR2G, FLII, BRAT1, UPF3A, GOLGA6L6, TSC22D2, TM9SF2, CYB5B, SPRING1, FOSL1, DHX29, SPNS1, CAND1, MARVELD3, FIG4, PNISR, B4GALT3,
MINDY1, VPS8, GJD4, LENG1, RRAD, C16orf86, DFFB, RAB4A, SCYL1, PGPEP1, ATP6V0A1, ACSL3, RAB14, IER3IP1, ALG5, SLC33A1, ATP6V0E1, ELOVL1, MED31, KCTD10, SMPD3, TIPRL, GANAB, BET1, GFPT1,
GON4L, SYT2, GTF2F1, NAA40, OST4, ATIC, SGCE, OGA, TMEM183A, PAXIP1, HAX1, C1orf74, ASF1B, MAPRE1, ARF1, POTEI, VPS4B, KIF22, TM2D1, TRIP13, TRAPPC13, CCP110, SLC38A2, GGNBP2, ACACA,
YIPF5, THUMPD1, RER1, ASF1A, CLCC1, KIF18B, S100A11, EXOC2, RAB10, TBC1D20, SEC23IP, VPS54, NFATC2IP, PLAAT5, CHKA, TRIT1, TNFAIP3, AMD1, CYFIP1, INO80B, GABPB1, GNPNAT1, KRTAP4-7, CCS, TRAPPC2L,
COG6, HNRNPUL2, RREB1, KDSR, EIPR1, LCE3A, ZNF133, ADSS2, RPIA, UXS1, TFPT, RNH1, PTAR1, NDUFC2, MT2A, DCAF6, VPS52, COX18, UGP2, KIF20A, APC, DOCK5, TPM3, WBP1L, DIDO1,
VPS39, GOLGA6L10, ATP2C1, SRD5A3, NPIPB5, KLF5, RAC3, DNAJC13, FBXO11, SMPD1, PGM3, ZFP36L1, BRD2, EMC2, SYVN1, RBSN, RAB3GAP2, TADA1, CPAMD8, FRG1, TRAF2, SP2, CUL7, MLX, CEBPB,
CDK12, SSB, KIF20B, RPL13A, LIN54, ITGB1, RAB7A, VTA1, ABHD17A, FABP5, RBM15, SFTPB, GIGYF1, SSR2, TIPARP, DNAJB6, FCHO2, USP32, CBLN1, KIF2C, ZC3H11A, H2BC15, MATR3, RAB3GAP1, MAEA,
HSD11B2, SLC25A1, H4C12, LST1, RFK, DERL1, ATP6V0D1, TMEM208, OPA1, PIK3CA, RNF26, CEP55, CHTOP, SGPP1, BORCS5, PPME1, BTAF1, C8orf33, RAB18, ZC3H13, KEAP1, POLQ, RAB5C, SPTSSA, SLC10A7,
DPM1, ATXN7L3, SUCO, GPATCH1, GLRX3, PHOX2A, TGFBRAP1, CNIH1, TAF4, LCE1E, BORCS8, MARCHF5, UGCG, PCNX3, YAP1, OR5L2, RGPD2, XRCC1, MARK2, TRMT61A, EMC6, RND1, LARP1, TM2D2, LRRC32,
TRIM49C, RMND5A, TYMS, SLC2A1, SOCS3, PLEKHB1, USE1, AMY2A, SETD1B, TLK2, CTDNEP1, STAM2, CD2BP2, MED25, LTBP3, STRA13, E2F1, GDI2, NFKBIB, H2BC10, FUBP1, IMPA2, SQLE, TFAP4, DDX19B,
H2BC18, SPTLC2, IMPDH1, KNTC1, UMPS, GRHL2, KXD1, CENPP, ISG15, BTG1, LIMS1, CCDC78, VAC14, TM7SF2, SREBF1, CAMSAP2, PDCD6IP

Set: BHY
